Organism: Homo sapiens
Source: ChEA3 tissue library, urinary
Content: genes co-expressed with the factor in samples of this tissue

Co-expressed genes (300):
CBX2, PFAS, HIC2, DHX30, XRCC3, AARS2, KIF22, DPF1, CRKL, MCM7, CENPV, GTPBP3, KIF7, NLE1, UBE2O, RCC2, TEDC2, CHAF1A, IGF2BP1, RIMS4, MCM5, MSH6, CDC25A, CTB-50L17.10, LLGL1,
TCOF1, PELP1, GEMIN4, POLD1, GTPBP1, CSNK1E, ZNF689, ZNF48, SLAIN1, TRIM28, NONO, DPYSL5, TIMELESS, POLE, TONSL, MCM2, CCNF, RCC1, JPH3, MAZ, BLM, CERS1, SCML2, SF3B3, DVL2,
ILF3, FBXL19, ORC1, MYBBP1A, REEP2, ZNF786, AURKB, MCM3, TRIM65, MCM10, EDC3, ESPL1, USP22, WRAP73, PGAM5, ZFP64, CAD, HNRNPL, EMILIN3, TOP3A, DHX37, GAREM2, NOC2L, HDHD5, RNF40,
CDT1, TICRR, PPP2R3B, LRRC47, LRWD1, RADIL, MCM4, NUP205, HROB, WNK2, SIX1, BIRC5, POLA2, E2F2, PARP1, TRMT2A, ARHGAP19, GTF3C1, ZBTB12, EXO1, RBM10, FRAT2, CDC7, TARS2, RRP7A,
LINC02693, GBX1, SULT4A1, TEDC1, APBA2, POLR3A, THOP1, FZD9, PCGF6, GINS1, KDM1A, UNG, NUP133, CDC45, ARID3B, DHX34, PHF13, BRSK2, HASPIN, SENP3, ADAM11, ANAPC7, RFC5, RNPS1, SIMC1,
FOXK2, FANCA, KCNC1, TP53, SNCB, CDCA5, SH2D7, ENTREP3, SKP2, TAF5, RHBDD3, KHSRP, XPO5, IMPDH2, SNAP47, ATAD3B, DNAAF5, CECR2, NKX2-5, E2F1, DTL, PPM1E, GRK6, NT5DC2, GTF3C5,
RNASEH2A, TROAP, MCM6, NCAPD3, ZCCHC3, FBL, UHRF1, LMNB1, MPP2, RFC2, ANKRD13B, POLG, ACVR2B, TSEN54, TBC1D10B, DHFR, ZIC2, CHEK2, ESS2, GINS2, GTSE1, NCAPH2, HOXD13, CHEK1, ADD2,
SLC35F1, CDC6, RAD54L, DNMT1, DHX33, FANCG, PRMT5, TIPIN, NUP93, RAC3, SSRP1, RACK1, FAM53C, TMPO, ART5, CDC25C, KDM5C, CAND2, KCNQ2, MAD2L1, GOLGA2P7, SNRPA, CDCA4, CHRNA3, PAICS,
MATK, SPINDOC, DIRAS1, FBXO5, BEND3, ZNF282, EIF3B, PAGR1, MKS1, ZBED4, CDK5R1, EXOSC2, ZBTB39, LBX1, WDR62, LIG3, AUNIP, SP9, UCK2, SNRNP40, PKMYT1, MPI, LIG1, RBM15B, AEN,
HCFC1, PITX3, PASK, NPAS1, TTLL12, H2AX, ZNF324, DPF2, NEUROG2, NKRF, ISL2, DNA2, EFTUD2, PDXP, EPHA8, RECQL4, TMEM201, KIF11, MTA2, ENTR1, NUP85, KCNJ11, STRN4, TOP3B, CCDC77,
NOP2, ZNF286A, HTR6, POLR3E, PUSL1, INCENP, SOX8, GATAD2A, TIMM44, LMNB2, SMARCD1, FANCD2, PRRT4, FOXRED2, ZNF398, TOMM40, ZNF764, CEP72, AXIN1, RBM14, CENPH, RANBP3, PHF21B, TRIM11, DLGAP5,
ANGEL1, FEN1, KRI1, KDM2B, YARS1, SPSB4, NCAPD2, NPM3, RCCD1, MTA1, USP39, RDM1, CCDC117, NCAPH, FSD1, TMEFF1, FLAD1, SMARCB1, TRAIP, WDHD1, NCAPG, CEP85, KIF1A, NAT10, KNOP1

Transcription factor: ZNF74 (zinc finger protein 74)
